CTD-2528L19.6
Homo sapiens, miEAA, NPInter mature

microRNAs (8):
hsa-miR-216a-3p, hsa-miR-134-5p, hsa-miR-130a-3p, hsa-miR-23c, hsa-miR-3118, hsa-miR-23a-3p, hsa-miR-342-3p, hsa-miR-23b-3p
